Organism: Caenorhabditis elegans
Source: Alliance of Genome Resources curated wild-type expression

Genes expressed here (6):
- egl-18 (Putative transcription factor egl-18): (Nematoda Life Stage, in situ reporter) PMID:11532911
- elt-6 (Transcription factor elt-6): (Nematoda Life Stage, in situ reporter) PMID:11532911
- hlh-2 (Helix-loop-helix protein hlh-2): (Nematoda Life Stage, immunohistochemistry) PMID:9187144
- pes-1 (Forkhead box protein pes-1): (Nematoda Life Stage, in situ reporter) PMID:8162851
- pha-4 (Defective pharyngeal development protein 4): (Nematoda Life Stage, immunohistochemistry) PMID:9649499
- ref-1 (Regulator of fusion ref-1): (Nematoda Life Stage, in situ reporter) PMID:16376329

Structure: ABaraaaa
embryonic cell
Identifier: WBbt:0006360
Parent terms: is a embryonic cell
